Organism: Homo sapiens
Source: ChEA3 tissue library, lymphatic
Content: genes co-expressed with the factor in samples of this tissue

Co-expressed genes (300):
SMIM19, RWDD1, LDAF1, HOXC9, DDIT3, ZKSCAN8P1, RBIS, SCRG1, SBSPON, PDZRN4, TMEM126B, RP11-641D5.1, NECAB1, CDKL3, AMZ2P1, IL17B, PRRX1, TRPC1, POLR2K, TPM2, ARLN, RAB9B, FAM180B, PYGO1, CHMP2B,
RP11-179H18.5, COXFA4, BNIP3P2, SH3BGRL, GOLM2P1, ARHGAP20, PDE5A, TCEAL8, CCN5, ABCA10, IFRD1, TCEAL1, BTC, EDIL3, ABCA9, ZNF354A, FHL5, MDFIC, ZCRB1, NDUFS4, KCNMB1, BNIP3P6, SYNPO2, DSTN, LNP1,
PLN, RP11-408P14.1, MTCP1, SYPL1, CGRRF1, SEPTIN7, CCDC82, FZD7, CASQ2, GNPDA2, PPP1R12A, ACTA2, RGS22, SMIM11B, RPS27A, ATP5PO, RNF139, GLT8D2, OSR2, SPAG16, RPL24P8, SBDSP1, COMMD6, SGCA, ADGRL3,
CTD-3131K8.1, HSPB2-C11orf52, BDH2, LA16C-13E4.3, CNN1, CILP, MRPL33, DES, PFDN4, AL592183.1, DMRT3, CSRP1, VPS29, PDLIM3, SMIM30, GDF6, TCEAL7, ARMCX7P, TOMM7, PPP1R15A, FRG1, RNF180, TAGLN, HOXC10, ANGPTL5,
DAB1, KLF11, PEBP4, HOXC6, DNAJC18, HIGD1AP11, RTRAF, ST6GAL2, DDR2, ATL1, COA8, AMIGO2, FXYD1, P2RX6P, ZNF577, TMEM47, ANGPTL1, SMIM10, COMP, MOB4, EIF1B, NXPH3, C1GALT1C1L, ZNF138, CDK15,
OMD, RP11-407P2.1, LL22NC03-24A12.9, GOLGA6L4, PJVK, RP5-837I24.5, HEY2, NEXN, HSPB2, CFAP300, SELENOK, ERLEC1, PCNP, CTSK, HIKESHI, HOXC8, ECM2, HAPLN2, THOC7, RPL36AL, ITGB1BP1, EAPP, SBDS, FOSB, PHYHIP,
TSPAN2, DNAJC2, CCDC102B, C1QTNF7, TMEM35A, SF3B6, CC2D2A, MFAP4, RASL12, MAGEH1, TCEAL3, ZNF706, RP11-483E23.2, CTC-232H10.1, RSL24D1, C8orf88, CTSO, EML6, RPL9P31, POLE4, NDUFS5, ASPN, PPIL3, RP11-20O24.1, HSPB3,
RNF146, RP11-452N17.1, MICU3, RRAD, TENT5B, HERC2P9, NGDN, MROH7-TTC4, CKMT2, ANAPC10, GINM1, RERG, KRABD1, MYL9, ZFAND1, ANO1, BAG2, FILIP1L, STX8, SORBS1, AK6, INO80C, RP11-621K7.1, LMOD1, TUBBP9,
CTD-2073O6.1, DDX59, IGFBP6, TMSB4XP8, XG, RP11-136C24.3, IFT52, ANAPC16, ATP1A2, NAP1L5, MRPL1, PLCXD3, RP11-481H12.1, ATF3, MSANTD2, MFF, CTXN3, XPA, HSD17B11, OGN, CYBRD1, GSC, PLA2G5, KATNBL1, MSTN,
ACTR6, RP11-34P1.2, DMAC1, RND2, SFRP1, CFAP68, NENF, PDE1A, PLK3, STXBP3, BICC1, RP9, MYLK, RPS3AP47, KLF10, TRPC4, UXT, ZFAND5, COL14A1, ACTG1P17, SULF1, PFDN5, C1QTNF2, RBM7, UQCC5,
KRCC1, MYOC, CYP4X1, ZNF595, HTR2A, AJ239321.3, PWWP3B, ZNF603P, FAM180A, ACTR10, RPL5P15, ETFRF1, RP9P, LGALSL, ZNF25, SH3BGR, RPL21P10, NAALAD2, ATRAID, ELOC, SLC25A36, RAB23, COPS9, GNAL, ENTREP1,
SERPINI1, ZIC1, FAU, MFAP5, MYOCD, CFL2, BCAS2, DMD, DNAJC19, TTC32, INSIG2, NDUFB5, TRA2B, BNIP3P7, TBX5, PPP1R12B, HACD1, APCDD1, GSTM3, LGALS3, GDF3, RP11-390K5.1, MRPS18C, RPL3P4, ZIC2

Transcription factor: CPEB1 (cytoplasmic polyadenylation element binding protein 1)
